Gene set: signal sequence binding (GO:0005048)
Species: Caenorhabditis elegans
Database: WormEnrichr library GO Molecular Function GeneRIF Predicted zscore
Set type: genes predicted for the term from their co-expression with genes already linked to it

Genes (200):
afd-1 ags-3 aho-3 ain-1 ain-2 ani-1 arx-6 asd-1 atg-18 atg-5 attf-2 bath-9 baz-2 bet-1 bet-2 brc-1 C05D9.7 C06A5.3 C09E7.4 C16H3.3 C33A11.2 C50B6.3 C55A6.10 C56E6.2 cap-1
cash-1 cbp-1 ccr-4 cdc-14 cdc-25.2 cdl-1 cec-1 ced-4 ced-9 ceh-16 ceh-20 ceh-38 ceh-58 ceh-86 cfim-1 chd-7 chdp-1 cks-1 cnt-2 csk-1 cyd-1 daf-1 dpff-1 dpy-21 dpy-27
E02D9.1 EEED8.15 efn-4 egl-27 ekl-4 elof-1 epc-1 epn-1 exc-4 F09C8.2 F13C5.2 F20C5.6 F31A3.5 F33E2.5 F36D4.5 F52D10.2 F53H1.4 F54D5.5 F54E7.9 F59C12.3 F59E12.9 fbxc-51 flcn-1 gei-4 gfl-1
gsp-2 hel-1 hil-3 his-24 his-72 hmg-1.1 hmg-1.2 hmg-11 hmp-1 hmr-1 hpl-1 hrpa-1 hrpr-1 hsf-1 hst-6 htz-1 igcm-3 ing-3 inx-2 inx-3 irx-1 jhdm-1 jmjd-2 K04B12.2 K04G7.1
K10C3.4 kal-1 ksr-1 lat-1 let-418 let-526 let-607 lgl-1 lido-9 lin-26 lin-40 lin-54 lin-66 lsy-22 madf-2 mafr-1 mag-1 mbk-2 mdt-10 mel-11 memb-1 mes-4 mig-13 mig-2 miz-1
mnp-1 mog-3 mom-5 mrg-1 nfyb-1 nhr-20 nosr-1 nova-1 nra-3 nrd-1 nuaf-6 nyn-2 panl-3 pbrm-1 pig-1 pola-1 pqn-21 pqn-53 pqn-59 R02D5.1 R11G1.7 rbr-2 rnp-1 rsp-4 sam-4
saps-1 scc-3 sel-12 set-16 sex-1 skr-21 snr-1 spat-3 spk-1 sto-1 sup-17 sur-2 swan-2 swsn-1 swsn-3 swsn-4 swsn-7 T03F1.6 T05H4.11 T09B4.5 T22C8.3 T23F11.4 T24B8.3 T26C12.3 T28F4.1
tam-1 tcl-2 top-1 tres-1 ubc-3 unc-50 unc-61 unc-84 vab-1 W09G3.8 wdr-20 wnk-1 wrm-1 xpo-1 Y37E11AM.2 Y39G8B.2 Y42H9AR.4 Y48G1C.12 Y49A10A.2 Y4C6B.1 Y54G11A.9 Y57G11C.33 zfp-1 ZK484.3 ztf-8
